# endoplasmic reticulum (GO:0005783)

Organism: Rattus norvegicus
Source: miEAA, GO Annotations indirect mature

microRNAs (38):
rno-let-7a-5p, rno-let-7d-5p, rno-let-7e-5p, rno-miR-1-3p, rno-miR-103-3p, rno-miR-107-3p, rno-miR-132-3p, rno-miR-138-5p, rno-miR-139-5p, rno-miR-141-3p, rno-miR-145-5p, rno-miR-150-5p, rno-miR-15b-5p, rno-miR-16-5p, rno-miR-17-5p, rno-miR-181a-5p, rno-miR-195-5p, rno-miR-19b-3p, rno-miR-212-3p, rno-miR-290, rno-miR-292-5p, rno-miR-29a-3p, rno-miR-29b-1-5p, rno-miR-29b-3p, rno-miR-29c-3p,
rno-miR-30a-5p, rno-miR-30e-5p, rno-miR-322-5p, rno-miR-342-3p, rno-miR-34a-3p, rno-miR-34a-5p, rno-miR-378a-3p, rno-miR-378a-5p, rno-miR-423-3p, rno-miR-494-3p, rno-miR-7a-5p, rno-miR-93-5p, rno-miR-98-5p
